intestinal epithelial structure maintenance (GO:0060729)
Danio rerio, FishEnrichr library GO Biological Process 2018

Set type: genes annotated to a Gene Ontology biological process

Genes (9):
cdipt, tnfa, tcf7l2, uhrf1, dot1l, ptbp1a, mllt10, tert, tp53
